Organism: Sus scrofa
Source: Gene Ontology annotations
Aspect: molecular function
Evidence codes: IEA electronic annotation; ISS sequence or structural similarity

Genes annotated directly (3):
- PLPP2: enables, IEA
- PLPP1: enables, ISS; IEA
- PLPP3: enables, IEA

GO term: ceramide-1-phosphate phosphatase activity
Catalysis of the reaction: ceramide-1-phosphate + H2O = ceramide+ phosphate.
Identifier: GO:0106235
Parent terms: is a lipid phosphatase activity
